# Small Intestine - Terminal Ileum Female 50-59

Organism: Homo sapiens
Source: Enrichr library GTEx Tissues V8 2023
Set type: genes expressed above or below average in a tissue or tissue sample
Resource: https://gtexportal.org/home/

Up-regulated or higher (100):
DGAT1, APOBEC1, CDHR5, VIL1, TMEM92, DMBT1, ERICH4, MYO1A, AKR7L, SLC6A19, SLC6A20, FAM177B, MYRFL, ADGRG7, ANPEP, SI, MEP1B, DPEP1, MS4A8, ACSL5, FGF19, UGT1A5, XPNPEP2, SLC5A1, MALRD1,
SLC5A9, GUCA2A, BAIAP2L2, REG4, P2RY4, MEP1A, SLC10A2, MS4A10, TAS2R38, CHST5, PTPRH, GBA3, SLC13A2, C11orf86, BTNL3, CCR9, TMEM253, DEFA5, MUC13, ENPEP, TM6SF2, SPINK4, RBP2, SLC15A1, MUC3A,
NAALADL1, TMEM150B, ITLN2, SMIM24, EPS8L3, APOA4, TM4SF20, CCL25, SLC7A9, NLRP6, SLC3A1, CLDN15, ALPI, DEFA6, SLC23A1, VPREB3, ANXA13, SOAT2, KCNJ13, MYO7B, AMN, PLCB3, CEACAM18, MISP, HKDC1,
GUCY2C, CDHR2, CEACAM20, MOGAT3, PRAP1, MTTP, HNF4G, SLC51B, TMIGD1, GUCA2B, MUC17, C17orf78, MUC2, CPO, SLC17A8, SLC28A2, FAM151A, TUBAL3, BTNL8, CLDN2, GPR152, TREH, SLC13A1, FABP2, CLCA1
